Organism: Homo sapiens
Source: Probes & Drugs

Targets (8):
- MAPT (microtubule associated protein tau): biochemical pActivity 6.55
- LMNA (lamin A/C): biochemical pActivity 5.05
- PTGS2 (prostaglandin-endoperoxide synthase 2): biochemical pActivity 4.89
- ADRB3 (adrenoceptor beta 3): agonist; biochemical pActivity 4.45; cellular pActivity 4.35
- BLM (BLM RecQ like helicase): biochemical pActivity 6.25
- ADRB1 (adrenoceptor beta 1): partial agonist; biochemical pActivity 7.1; cellular pActivity 7.75; drug target
- ADRB2 (adrenoceptor beta 2): biochemical pActivity 5.2; cellular pActivity 5.98
- NR1I2 (nuclear receptor subfamily 1 group I member 2): biochemical pActivity 4.8

Compound: XAMOTEROL
